Organism: Gallus gallus
Source: Gene Ontology annotations
Aspect: biological process
Evidence codes: IBA biological aspect of ancestor; IEA electronic annotation

Genes annotated directly (3):
- CXCR4 (C-X-C motif chemokine receptor 4): involved in, IEA
- ENTREP1 (endosomal transmembrane epsin interactor 1): involved in, IEA
- WBP1L (WW domain binding protein 1-like): involved in, IBA

GO term: CXCL12-activated CXCR4 signaling pathway
The series of molecular signals initiated by the binding of the C-X-C chemokine CXCL12 to a C-X-C chemokine type 4 receptor (CXCR4) on the surface of a target cell, and ending with the regulation of a downstream cellular process, e.g. transcription.
Identifier: GO:0038160
Synonyms: CXCL12-activated CXCR4 signalling pathway
Parent terms: is a chemokine (C-X-C motif) ligand 12 signaling pathway; is a C-X-C chemokine receptor CXCR4 signaling pathway
